Organism: Rattus norvegicus
Source: Rat Genome Database disease ontology annotations
Evidence codes: ISO sequence orthology

Genes annotated directly (1):
- Kcnj5 (potassium inwardly-rectifying channel, subfamily J, member 5): ISO from OMIM; ISO from ClinVar PMID:20560207

Disease: long QT syndrome 13
A long QT syndrome that has material basis in dominant inheritance of mutation in the KCNJ5 gene on chromosome 11q24.3.
Identifier: DOID:0110654
Synonyms: LQT13
Parent terms: is a autosomal dominant disease; is a long QT syndrome
